Transcription factor: ZNF768 (zinc finger protein 768)
Species: Homo sapiens
Database: ChEA3 tissue library, ovary
Content: genes co-expressed with the factor in samples of this tissue

Co-expressed genes (300):
MTA1, MYPOP, NFKBIL1, IRF2BP1, RRS1, ZNF358, THAP4, HNRNPM, EEFSEC, PCGF2, AKT1S1, POMGNT2, ZNF598, MAZ, UBQLN4, GFER, UBTD1, SLX9, RPS2, WDR18, ZNF48, CD276, PTBP1, C19orf73, SPATC1L,
RNF187, ZNHIT2, SPINDOC, RNF40, CFL1, GTF2F1, HSPBP1, EMD, MEN1, ORAI1, FASN, RAB40C, HIRA, TSR3, SAPCD2, RAB1B, ADRM1, SLC2A4RG, CIZ1, CHMP1A, ZNF787, PPM1G, TMUB1, SLC75A1, RALY,
C8orf82, ZNF668, YDJC, PRR14, EEF2, FNDC10, RSAD1, MED22, GNB2, PRKAR1B, SLC29A2, SMARCD2, SLC10A3, RPL13, PCBP1, PRR7, NME4, TRMT61A, ACOT7, SRSF9, CDIPT, MCM2, REPIN1, IRAK1, ZNF282,
FBXL19, BAHD1, TEDC2, KHSRP, EMC8, DUS1L, CHLSN, MLF2, WDR5, CD2BP2, ZNF219, PFN1, RUVBL2, SSNA1, PRPF19, NELFB, CHPF, MACROH2A2, PTPA, RABL6, VPS37D, PHB1, SGTA, MRPS2, DHRS13,
RNF126, CHTF8, H2AX, ANKRD34A, PAGR1, TRIM28, ATP6V0E2, SRM, DDX54, BAG6, GRWD1, CCT7, TMEM203, CTB-50L17.10, NUDT14, SIGMAR1, SNAPC2, TMEM52, RTN4R, TUBGCP2, CEP131, SPATA2L, ZNF784, SF3A2, SNRPA,
ZC3H18, NRARP, ZNRF1, RPL24P2, ANTKMT, MAP2K2, TMEM115, GIPC1, RNPS1, ZNF628, TMEM109, DNAJC4, GSK3A, BCKDK, SAMD1, FZD9, WIZ, DUSP9, PGP, PRMT1, MRPL12, SENP3, MLLT1, PDAP1, TMEM161A,
FBXW5, HNRNPA0, ZCCHC3, TEX261, CCDC137, ZNF581, ZNF687, MZT2B, POLDIP2, ADISSP, TP53I13, NT5C, NOP53, PKMYT1, DEXI, TUFM, MID1IP1, PPIAP29, SMIM45, POLD1, PYCR1, HNRNPA3, SYNGR4, SAC3D1, FAM131C,
ATAD3A, SMARCA4, RPS2P7, PRXL2B, BRAT1, MUS81, PEX10, DNTTIP1, B4GAT1, DAZAP1, CCDC71, DBNDD1, INPPL1, FHOD1, ZMYND19, CCNQ, RP11-343C2.11, MRPL4, RITA1, RPS2P55, ZNF689, SLC4A2, RP11-174O3.1, MRPS34, CHERP,
TPD52L2, TMEM201, SLC25A39, PNKP, STUB1, TATDN2, SLC52A2, C19orf81, SF3B4, MLST8, YKT6, ASCC2, HNRNPAB, TOMM40, ARF3, TTLL12, CSNK1G2, HDGF, PIP4P1, SEC61A1, NCDN, SMARCD1, MRFAP1, ADO, NOC2L,
ADM5, RCC1L, SPATA2, TWNK, RHBDD3, BRME1, PRX, LSM14B, BRF1, NME2, HMGA1P8, SLC25A10, FAM171A2, CTDNEP1, LKAAEAR1, DOHH, ZSWIM9, KCTD5, MAP7D1, GRB2, CBX2, OXLD1, INTS15, RPS15AP1, SSRP1,
TCOF1, UBE2S, NLE1, MEPCE, PPP1R26, OVCA2, SH3GL1, H1-10, HMBS, P3H3, CRIPAK, ARHGDIA, MRPS26, HSPB1P2, CNIH2, CABLES2, PREB, MYADML2, CBX8, MRGBP, ATG4B, RPS24P8, HES6, RECQL4, CBX4,
RFNG, RPSA2, CDK11B, TMEM250, TRIP6, R3HDM4, CORO1B, MED26, RNF26, BORCS6, NAP1L1P3, ADAM15, EXOSC4, NPRL3, NAA10, RRP12, FUS, PPDPF, RRP1, AKR7A2, VPS9D1, NRTN, ATP6V0C, ATP6AP1, EPN3
